Set: filamin binding
Species: Homo sapiens
Database: Harmonizome dataset GO Molecular Function Annotations 2023
Description: Interacting selectively and non-covalently with a filamin, any member of a family of high molecular mass cytoskeletal proteins that crosslink actin filaments to form networks and stress fibers. Filamins contain an amino-terminal alpha-actinin-like actin binding domain, which is followed by a rod-domain composed of 4 to 24 100-residue repetitive segments including a carboxy-terminal dimerization domain. (Gene Ontology, GO_0031005)
Link: http://amigo.geneontology.org/amigo/term/GO:0031005
Set type: molecular function
Association: gene-molecular function associations from curated gene annotations
Measurement: association by literature curation

Genes (11):
- FBLIM1 (filamin binding LIM protein 1)
- RFLNA (refilin A)
- NEBL (nebulette)
- TMEM67 (transmembrane protein 67)
- DPYSL3 (dihydropyrimidinase like 3)
- CEACAM1 (CEA cell adhesion molecule 1)
- CRMP1 (collapsin response mediator protein 1)
- MICALL2 (MICAL like 2)
- RFLNB (refilin B)
- SYNPO2 (synaptopodin 2)
- DPYSL4 (dihydropyrimidinase like 4)
